Organism: Mus musculus
Source: Gene Ontology annotations
Aspect: biological process
Evidence codes: IBA biological aspect of ancestor; IDA direct assay; IEA electronic annotation; IGI genetic interaction; IMP mutant phenotype; IPI physical interaction; ISO sequence orthology; ISS sequence or structural similarity

Genes annotated directly (24):
- Aida (axin interactor, dorsalization associated): acts upstream of or within, ISO PMID:17681137 | involved in, IMP PMID:17681137; IPI with Axin1 PMID:17681137
- Cdc42se1 (CDC42 small effector 1): acts upstream of or within, ISS PMID:10910960
- Ceacam1 (CEA cell adhesion molecule 1): acts upstream of or within, IMP (occurs in T cell) PMID:17081782
- Cyld (CYLD lysine 63 deubiquitinase): involved in, IDA PMID:29291351; ISO
- Dact1 (dishevelled-binding antagonist of beta-catenin 1): involved in, IDA PMID:17197390; ISS; IBA; IEA; 1 more
- Dusp10 (dual specificity phosphatase 10): acts upstream of or within, IMP PMID:15306813 | involved in, IBA; IEA; ISO
- Dusp19 (dual specificity phosphatase 19): involved in, IDA PMID:11959862
- Dusp3 (dual specificity phosphatase 3 (vaccinia virus phosphatase VH1-related)): involved in, IBA; ISO
- Fktn (fukutin): involved in, ISS; IEA; ISO
- Gps2 (G protein pathway suppressor 2): involved in, IMP PMID:22424771; IEA; ISO
- Gstp1 (glutathione S-transferase, pi 1): involved in, IMP (causally upstream of negative regulation of transcription by RNA polymerase II) PMID:12646564; ISO
- Itch (itchy, E3 ubiquitin protein ligase): involved in, IMP PMID:18246070
- Klhl31 (kelch-like 31): involved in, ISS; IBA; ISO
- Mapk8ip1 (mitogen-activated protein kinase 8 interacting protein 1): involved in, ISO; IEA
- Marveld3 (MARVEL (membrane-associating) domain containing 3): acts upstream of or within, ISO
- Mecom (MDS1 and EVI1 complex locus): involved in, ISS; ISO
- Pafah1b1 (platelet-activating factor acetylhydrolase, isoform 1b, subunit 1): acts upstream of or within, IGI with Tnfsf11 (negatively regulates JNK cascade) PMID:22073305
- Per1 (period circadian clock 1): involved in, ISS; ISO
- Prkn (parkin RBR E3 ubiquitin protein ligase): involved in, ISS
- Prmt1 (protein arginine N-methyltransferase 1): involved in, ISS; ISO
- Rgs2 (regulator of G-protein signaling 2): involved in, IMP PMID:19127022
- Sh3rf2 (SH3 domain containing ring finger 2): involved in, ISS; ISO; IEA
- Sirpa (signal-regulatory protein alpha): involved in, IMP (occurs in macrophage; part of cellular response to lipopolysaccharide) PMID:17954568
- Trib1 (tribbles pseudokinase 1): involved in, ISS; IEA; ISO

Genes annotated directly: involved in, IEA; ISO (5):
Taok3, Hdac3, Men1, Zmynd11, F2rl1

Genes annotated directly: involved in, ISO (5):
- Akt1 (Akt serine/threonine kinase 1)
- Gstp2 (glutathione S-transferase, pi 2)
- Gstp3 (glutathione S-transferase pi 3)
- Ncor1 (nuclear receptor co-repressor 1)
- Sfrp4 (secreted frizzled-related protein 4)

Further genes annotated to more specific terms (9):
Hipk3, Sfrp5, Sfrp2, Pdcd4, Nppa, Trp73, Sfrp1, Dnaja1, Ptpn22

GO term: negative regulation of JNK cascade
Any process that stops, prevents, or reduces the frequency, rate or extent of signal transduction mediated by the JNK cascade.
Identifier: GO:0046329
Synonyms: down regulation of JNK cascade; down-regulation of JNK cascade; downregulation of JNK cascade
Parent terms: is a negative regulation of MAPK cascade; is a regulation of JNK cascade
Regulates: negatively regulates JNK cascade
Child terms with annotated genes: negative regulation of JUN kinase activity (12)
